Organism: Homo sapiens
Source: ChEA3 tissue library, osteoblast
Content: genes co-expressed with the factor in samples of this tissue

Co-expressed genes (300):
TIA1, ZNF512, TSTD2, UBXN4, ZBED3, AMZ2P1, UBTD2, TRMT13, HMG20A, CGGBP1, RP11-213G2.3, DGKD, NR2C1, HEATR6, DPY19L4, VEZF1, METTL4, C2CD5, SLC38A2, GORAB, LANCL1, SLC35A5, GTF2I, TCF7L2, KCNT2,
ZFP37, RP11-795F19.5, ZSCAN21, ZBED5, FAN1, SIX1, ZNF852, PGAP1, ZNF322, RFX3, RCBTB2, GNPAT, ETAA1, ZFP62, QKI, UBXN7, PFN2, CCNT2, ADNP, PCMTD2, HECTD2, SIKE1, PPP3CB, MYLIP, TTC17,
SEPTIN2, PAXBP1, WDR48, MMGT1, RBMS1, GSTA4, SLC35A1, ZBTB33, CCNI, FHL1, DESI2, ZNF248, NDFIP1, METTL14, ZFHX4, ZKSCAN8, FBXW11, RNF139, TCF12, PLAG1, ZNF510, ECM2, MTNAP1, ZNF420, LARS1,
ZNF10, FNBP1L, DCAF10, USP28, PCDHB15, MRPS31P5, ZFP1, ATXN7L3B, MYNN, PSAT1, VPS36, ARL6IP5, LRRC8D, ATG4C, PKN2, TCEA1, LRRC1, DDX17, NSD3, LATS1, BIVM, LMBRD1, ZNF182, RAB30, ZBTB5,
PIGK, ZFP90, FBXO11, POLG2, RP11-295P9.13, KLHDC1, MTERF2, TIAL1, THAP9, DCAF17, FAM8A1, OVGP1, FBXO3, USP42, KLHL9, SAXO6, TRO, POGLUT2, FPGT, MED12, ZNF181, AFF3, SP1, COG3, RTN3,
ARGLU1, FNBP1, ZNF112, CD164, RNF19A, PJVK, PAPSS1, EXD2, RAP1GDS1, ABCD3, GPX8, ATF7, ZNF354C, CD58, ODR4, CCDC39, RBL2, SIX4, RABGAP1, ZNF34, ZDHHC17, KRAS, TRAPPC11, ZNF655, ANKRD49,
NAPEPLD, PLEKHA1, ZC3H7A, ZNF507, SESN3, METAP1D, FBXL7, WDR11, ZNF24, IPO8, MARCHF6, GPBP1, FOXJ3, MMUT, RALGAPB, RDX, FSTL1, XPOT, ZNF418, ZMAT3, ZNF615, PRKD3, WASF1, GULP1, CTD-2623N2.3,
PPM1E, MARCHF1, SOS1, SEC14L1, PPP4R3B, BAG2, PIAS1, NOL8, MIER3, FEM1B, ZNF204P, PALM, ARHGAP5, AUTS2, ZKSCAN8P1, IFT80, KBTBD7, THNSL1, TSSK4, IGDCC4, KLHDC2, GLUD1P3, SMARCAD1, GABPA, IL3RA,
COG5, MTHFD1L, ARMC8, TEAD1, ZNF300, LRSAM1, ATF7IP, BBS10, TMEM168, KIF28P, SMARCA1, ZBTB11, DMTF1, ZBTB34, PHKB, SSPN, PRDM11, NUB1, ADAMTS10, FBN1, KMT5B, NEO1, ZNF84, AMACR, CCDC121,
GATAD2B, CASTOR1, GAB1, ELF2, ATPSCKMT, OMD, PREPL, ARHGAP28, TADA1, PUM2, KIAA0232, TTC14, ZIC4, HCFC2, ZSCAN26, RNF150, ZMYND11, RANBP6, NIPBL, SPAST, MYSM1, LRRC39, SMAD4, WASL, GTF2H2C_2,
ZBTB14, RP11-30L15.4, SMCHD1, ZBTB6, POT1, ANKRD50, ZNF184, CAPN7, COMMD2, MARCHF7, TTC21B, ZNF449, PRPF39, OTUD4, PABIR1, DPP8, ATF6, PKDREJ, CCDC146, RNF38, AFAP1, WDR82, ATAD1, SOBP, EIF4A2,
PCDHGA10, IGSF3, IARS1, USP25, ZNF436, PPP1R15B, USP48, DCLRE1A, UBFD1, PPP2R5E, RIMS3, HP1BP3, WRN, SCCPDH, DCAF8, ZNF260, PKDCC, ZNF33A, KRABD2, C15orf62, ABHD13, FKTN, ALG6, NMNAT3, FBXL3

Transcription factor: ZBTB26 (zinc finger and BTB domain containing 26)
